# Canine Osteosarcoma

Organism: Homo sapiens
Source: Enrichr library DisGeNET
Set type: genes associated with a disease
Resource: https://www.disgenet.org

Genes (12):
ACTB, BGLAP, CAV2, CDKN2A, CHM, IGF1, MET, MIR134, MT-CO2, POTEF, PTGS2, TP53
